Gene set: hsa-miR-4679
Species: Homo sapiens
Database: Harmonizome dataset TargetScan Predicted Conserved microRNA Targets
Link: http://www.targetscan.org/cgi-bin/targetscan/vert_70/targetscan.cgi?mirg=hsa-miR-4679
Set type: microRNA
Association: target gene-microRNA associations predicted using conserved miRNA seed sequences
Measurement: association by computational motif search

Genes (252):
JTB, ZNF608, SYNDIG1, GABRA4, MYH11, ASXL2, DDIT4L, NLGN4X, CDA, NAA30, OPCML, APCDD1L, SOX7, VRK3, GIGYF2, LAMTOR1, PPFIA1, HSD17B12, PROM1, ATL2, SERF2, MAP1LC3B, KPNA4, TOX3, CALML4,
CYB5B, LMAN2L, P4HA1, GLIS1, GJA1, NR3C1, ATG7, CUX1, KHDC4, ADAM12, PRPF40A, INA, FAM169A, KCNE3, UNC5C, ELOVL4, PIPOX, AMMECR1, ADAMTS9, ICA1L, EPC2, BRWD3, SLC6A12, ZNF518A, CDCA7,
CYP26B1, NUFIP2, FCMR, ALG9, RHBDD1, ADCYAP1, LOXL2, FSD1L, SPIN1, NDEL1, ARFIP1, MINDY2, NLGN1, NSUN5, VPS13C, SMAD2, SHISA6, MAP2K4, RPRD2, COL4A4, PACRGL, BICRAL, KLHL14, ZNF430, ROCK1,
FBXW7, LEKR1, SLC6A6, PPP4R3A, HECW2, CALCR, ILDR2, ORAI3, ACVR1B, ICMT, CENPN, MAGI2, SLC39A14, PBX2, LCLAT1, FRMPD4, EEF1A1, ATG2B, GSK3B, ZFHX4, HRAS, GPC6, TMOD1, ZER1, ZNF706,
TMTC1, ILF3, RAB2A, RTF1, RALBP1, ATP5MF-PTCD1, POLR2F, PTCD1, NPAS3, DCAF12, AKAP5, ZMAT4, LMO4, HBP1, POGLUT1, TSNAX, CPLX1, NHS, CBFA2T2, CALD1, PPP2R1A, APLN, TSC22D2, UBE2J1, SYT4,
SERINC5, HSPA12A, MAP4K3, EML1, SMG1, TMEM260, CYLC1, ZDHHC7, ADCY9, RASGEF1B, HS3ST4, SLC30A4, POLE3, EIF4G3, USP9X, SLC8A1, LYRM2, LAMTOR3, C9orf152, PIK3R3, RBM33, MBD2, SH3KBP1, RNF170, CNOT4,
YLPM1, ESYT2, CNBP, ARCN1, HNRNPU, JPH3, CEP350, SYNC, SLC7A2, CR1, GSG1L, SRSF1, FGF5, PPP1R12A, RGMB, PGRMC2, MMP24, MRTFA, NICN1, ZFP91, PRDX6, H3-3B, PXMP4, SLC2A4RG, GPX2,
SAMTOR, GABBR2, MKLN1, PSD3, SEC24C, RASSF6, JAKMIP3, GPR68, SBK1, LGSN, CCNY, RPGRIP1L, FBXO33, MAP3K2, TENT4B, UBE2K, SLC30A8, SETBP1, CHST11, LIMD1, SMG6, DCAF1, SLITRK4, AGPS, ZNF148,
ADAT2, NHERF4, PRKAA2, TOM1L2, SLC38A1, ENTPD7, GABRB3, ENAH, EIF5, KCNQ3, MBNL3, TMEM242, NLGN2, CBX5, TSPAN9, RPS6KA3, THRB, GSPT1, SAMD5, PCDHAC1, PCDHA6, PCDHA3, PCDHA7, PCDHA4, PCDHA5,
PCDHA8, PCDHA9, PCDHAC2, PCDHA1, PCDHA2, PCDHA13, PCDHA12, PCDHA11, PCDHA10, HELZ, PHC3, NRAS, TMOD2, NFIB, SNX1, IL16, PGM3, NEGR1, ATP2B2, TRIM66, KSR2, PITPNM2, TSHZ2, IGF2BP1, RMND5A,
N4BP3, FOXN3
